# ZNF107 (zinc finger protein 107)

Organism: Homo sapiens
Source: ChEA3 tissue library, osteoblast
Content: genes co-expressed with the factor in samples of this tissue

Co-expressed genes (300):
SLC25A40, CEP135, CWC22, NEDD1, HLTF, CBX5, RBBP9, TAF9B, SPIN4, NOSTRIN, XPO1, PIGA, NUP58, ALG10B, C2orf69, GLYATL1P2, LDHA, TUBGCP5, SASS6, FEM1C, LIN54, PHIP, CCDC15, SMC3, UBA6,
SMC2, BZW1, WNT9A, RP11-381E24.1, RCOR1, CDCA2, FLNC, ZNF180, DCK, TCERG1, SLF2, C18orf54, PODXL, SENP1, QSER1, ITGA6, ZGRF1, PEG10, RMI1, GEN1, SIN3A, IPMK, ZNF678, GLYATL1, FANCM,
ECEL1, CCDC88A, PCNT, GPAM, U2SURP, AGPAT5, SIRT1, GLYATL2, PDS5B, USP1, FSD1L, C1QL3, FRYL, NUP50, KAT6A, TICRR, BPNT2, UHMK1, APAF1, CEP120, CPAP, NR3C1, PTER, CLEC9A, BRCA2,
EMSY, SLN, CTCF, JAKMIP1, TUBGCP3, RECQL, C4orf46, PBRM1, CASP8AP2, NDNF, ADAMTS20, STAC3, STXBP6, CCP110, GABBR2, CTDSPL2, CEP152, MTX3, LRRCC1, RP11-564D11.3, STK35, KNTC1, SLC36A4, GPATCH11, BAG5,
RP4-657E11.10, ALG9, HAUS3, ERI2, ZMYM1, KISS1R, NUCKS1, CREB5, KCTD9, OR4F4, ZNF680, PKP3, SUPT16H, KMT2A, HMGXB4, NIN, PDK1, NCAPG2, LRRC8C, S100B, ADCYAP1R1, PRPF40A, ZNF730, PTPRF, RSBN1,
UBR7, NUP210P1, RP11-169D4.4, RPL23AP28, TENT4A, PLK4, CSPG5, ADNP, ARFGEF3, BARD1, APLN, IFNE, APPL1, CASP2, PKIA, MKI67, IGLV5-45, SOD1P1, DCTN4, RFC1, SOST, DLX3, SLC16A1, YPEL1, RFX7,
AKR7A3, NEMP1, ZFP1, THAP12, EEIG2, USP7, CASKIN1, PGGT1B, ADNP2, CRPP1, RP11-641A6.8, MYBL1, BCOR, KNL1, CCSAP, RSRC2, TOMM20, ADAM5, INIP, ATAD5, POLQ, LCOR, TOPBP1, CEP97, ASPM,
RBM26, CHD1L, BLTP3B, GPI, MYB, CIT, PRKDC, FCF1P3, KBTBD2, CNOT8, RBL1, LGI2, RUFY2, ZNF92, Z98941.1, FAM168A, CDON, GALNT7, PGF, XXBAC-BPG541D20.6, XXBAC-BCX360G3.2, XXBAC-BPG554J19.2, SPATA31A3, CELF2, ZNF43,
SERTAD2, CENPF, E2F8, SLC8A3, MBNL3, FIGNL1, RBPJ, KRT33B, PTPRH, C2orf72, ZNF736, POFUT4, PRPH, SMAP1, EZH2, HILPDA, IGFBP3, SRBD1, COX6A2, RBM27, PAXIP1, HNRNPU, EEF1A2, KIF20B, GYS1,
TLE3, SIM2, UAP1, NUP214, MTND2P19, ALG10, PPFIA4, MTMR12, POT1, ERO1A, FGL2, ENKUR, RP11-304F15.5, MGAT5, IQGAP3, CKB, CKAP5, RGS20, KRR1, NTS, SYNCRIP, FGF11, DLX4, SMAD5, STAMBP,
GTF2A1, DLK1, CD1C, ZNF682, RIF1, FBXO5, SMCHD1, GFRA2, LNPK, PKN2, PTHLH, F3, CTD-2194F4.2, YWHAZ, KHDRBS1, B4GALT4, CDK19, TEK, SHANK2, CGB3, CTB-60B18.15, ATG9B, COXFA4L2, COL22A1, ERLIN1,
NRIP1, RBBP6, RP11-155G14.5, HNRNPUL2, BMP6, RP1-229K20.5, CABLES2, PDE7A, DONSON, EFNA3, CBFB, INTS2, PRKCA, EGLN1, PPP1R14C, HSD3B7, NUP205, CA9, NDRG1, TRIT1, IL13RA2, TNNT3, SLAMF9, NTF4, CNOT1
